GO term: symbiont-containing vacuole
Species: Mus musculus
Database: Gene Ontology annotations
Description: Membrane-bounded vacuole within a host cell in which a symbiont organism resides. The vacuole membrane is derived from both the host and symbiont.
Identifier: GO:0020003
Synonyms: parasitophorous vacuole; SCV
Parent terms: is a cellular anatomical structure
Child terms with annotated genes: symbiont-containing vacuole membrane (9)
Aspect: cellular component
Evidence codes: ISO sequence orthology

Genes annotated directly (1):
- Vtn (vitronectin): located in, ISO

Further genes annotated to more specific terms (9):
Gbp2 Gbp2b Gbp3 Gbp6 Gbp7 Gbp9 Iigp1 Tgtp1 Tgtp2
